Organism: Homo sapiens
Source: Enrichr library Rare Diseases GeneRIF ARCHS4 Predictions
Set type: genes associated with a disease
Resource: https://www.ncbi.nlm.nih.gov/gene/about-generif

Genes (200):
ACSL1, ADA2, ADAM8, ADCY7, ADGRE2, ADGRE5, ADORA2A, ALOX5, AMPD3, AOAH, AP5B1, APBB1IP, APOBR, AQP9, ARAP1, ARHGAP27, ARHGAP30, ARRB2, BCL3, C1QA, C1QC, C3AR1, C5AR1, CCR1, CCR5,
CCRL2, CD14, CD163, CD274, CD300LB, CD4, CD40, CD53, CD68, CD86, CEBPB, CFP, CHST11, CHST15, CLEC4E, CLEC7A, CSF1R, CSF2RB, CTSB, CTSH, CTSS, CTSZ, CXCL16, CYBA, CYBB,
CYTH1, CYTH4, DHX58, DOCK2, EFHD2, EHBP1L1, EHD1, ELF4, ELL, EMILIN2, EVI2B, FCER1G, FCGR2B, FCGR2C, FCGRT, FERMT3, FGR, FMNL1, GBP2, GMIP, GNAI2, GPR132, GPR84, GPSM3, GRN,
HCK, HCLS1, HK3, HLA-A, HLA-B, HLA-DRB1, HLA-E, ICAM1, IFI30, IFNGR2, IL10RA, IL17RA, IL1RN, IL6R, IRF1, IRF5, IRF9, ITGAM, ITGAX, LAPTM5, LCP1, LCP2, LGALS9, LILRA6, LILRB1,
LILRB2, LILRB3, LILRB4, LITAF, LRRC25, LSP1, LYN, MAN2B1, MGAT1, MMP19, MPEG1, MSC, MX2, MYO1F, MYO1G, MYO9B, NADK, NCF1, NCF1B, NCF1C, NCF2, NCF4, NCKAP1L, NFAM1, NFKB1,
NFKB2, NFKBIE, NINJ1, NOD2, NPL, OGFR, OGFRL1, OSCAR, PFKFB3, PIK3AP1, PIK3R5, PILRA, PLAUR, PLCB2, PLEKHO1, PLEKHO2, PPM1M, PPP1R18, PRKCD, PSAP, PTAFR, PTPN6, PTPRE, RAPGEF1, RASSF4,
RASSF5, RELB, RELT, RHOG, RIN3, RNF19B, RPS6KA1, SBNO2, SECTM1, SIGLEC1, SIGLEC14, SIGLEC9, SIRPA, SLAMF7, SLC15A3, SLC2A6, SLC43A2, SMAP2, SPI1, SQOR, STAT6, STK40, STX11, STXBP2, SUSD6,
TAP1, TBXAS1, TCIRG1, TFEB, THEMIS2, TICAM1, TLR2, TLR8, TMEM127, TNFAIP2, TNFRSF14, TNFRSF1B, TNIP1, TOM1, TRAF1, TRIM25, TYMP, TYROBP, UNC93B1, VASP, VAV1, VSIR, WAS, WIPF1, ZC3H12A

Set: Acute idiopathic polyneuritis
